Gene set: extrinsic apoptotic signaling pathway (GO:0097191)
Species: Danio rerio
Database: FishEnrichr library GO Biological Process 2018
Set type: genes annotated to a Gene Ontology biological process

Genes (20):
- baxa (BCL2 associated X, apoptosis regulator a)
- baxb (BCL2 associated X, apoptosis regulator b)
- bcl2a (BCL2 apoptosis regulator a)
- bcl2b (BCL2 apoptosis regulator b)
- bcl2l1 (BCL2 like 1)
- bcl2l10 (BCL2 like 10)
- bcl2l16 (BCL2 like 16)
- boka (BCL2 family apoptosis regulator BOK a)
- bokb (BCL2 family apoptosis regulator BOK b)
- casp2 (caspase 2, apoptosis-related cysteine peptidase)
- casp20 (caspase 20, apoptosis-related cysteine peptidase)
- casp8 (caspase 8, apoptosis-related cysteine peptidase)
- casp8l1 (caspase 8, apoptosis-related cysteine peptidase, like 1)
- dedd (death effector domain containing)
- dedd2 (death effector domain containing 2)
- mcl1a (MCL1 apoptosis regulator, BCL2 family member a)
- mcl1b (MCL1 apoptosis regulator, BCL2 family member b)
- rnf41 (ring finger protein 41)
- si:dkey-103e21
- zgc:153993 (zgc:153993)
